Organism: Homo sapiens
Source: Enrichr library ARCHS4 TFs Coexp
Set type: genes whose expression correlates most with the named gene across public RNA-seq samples
Resource: http://amp.pharm.mssm.edu/archs4

Genes (299):
BTN3A2, RP11-83J16.3, PALM, GPLD1, CDKL1, MARVELD3, RP11-229P13.2, RIPPLY3, Z97634.3, PPIL6, FOXD2, SLITRK4, RP1-52D1.1, RP11-325O24.5, RP11-398J16.1, KIF5C, STAG2, PLD5, PDZD7, GPC2, RP11-179A10.2, MMAB, UBTFL9, LYPD4, MEX3A,
RP11-358L22.2, LRRC37A, GPR35, RNASEH2B, RP1-34L19.1, SPATA17, RSKR, IBA57, FIMP1, RP11-93O17.2, CDH4, CACNA1D, EFR3B, ELAVL3, SOX12, RP11-75A9.3, RPL3P4, RP4-569D19.5, MS4A2, LEMD1, RPSAP48, AC073055.2, SSH1, PPARA, NPIPA3,
COA8, SPATA4, NEK8, NTNG1, GNRHR2, RP11-113I24.1, RPS3AP46, RP11-484L7.1, TIMM50, ARID3A, FAM86B1, MAGED4, MMACHC, KCNJ3, IRF2BPL, EYA1, SCUBE1, SCLY, TRIM72, PDGFA, RP11-24B13.2, FLRT2, MVK, RP1-89D4.1, RP11-350G24.2,
TFAP4, DCUN1D3, CCNI2, CTD-2299E8.1, FGF18, MTHFD2P1, HNRNPA1P54, FAM124A, ZSWIM1, ZNF302, SYT5, ISLR2, ZC2HC1C, PDE11A, LMOD3, RP11-796G6.1, CTXN1, DNMT3A, PGM5P2, DIO3, CICP27, VPS53, ZNF688, SLC60A2P1, SULT1A1,
BMPR1B, RAB12, RP3-455H14.1, RP11-44M6.3, GTF2IP13, MAB21L3, HMGN1P14, TTC39C, MINAR2, CCDC30, ZNF578, AC006509.7, KLLN, STK33P1, DAW1, FADS3, RP5-878I13.1, PRDM16, HEPACAM, RP11-383G10.3, ATP5F1EP2, PPIAL4G, POU2F3, H3P12, ZNF26,
SENP2, MARVELD2, TTC28, RNF122, RP11-354K4.1, MAP6, BPNT1, AC004386.4, WIPF3, RPS2P35, LRRC69, NIFKP4, SUZ12P1, NABP1, SCAND2P, LIPH, H3P6, RP11-503N18.5, ZNHIT1, ARHGEF26, GDPGP1, ENKD1, FKBP9P1, ZNF414, GJD2,
MLLT3, MIX23, RP11-108K3.5, SLC25A48, C10orf67, FOXP1, RP11-397E7.1, RHD, CSF2RA, GPR85, USP8, LRTM1, MARCKSL1P2, CACNA1A, RPGRIP1L, HTATSF1P1, AC091493.1, ABC7-42418200C9.1, HS3ST1, NEUROD2, ME2, LCMT2, MOGAT3, PLAG1, GMFB,
STK3, NPM1P40, RP11-195C7.2, PPM1N, ARK2C, SFI1, MYO3B, CNIH2, AC067940.1, PGBD4, LENG9, HES4, HSD11B1L, SLC2A4, TRH, RP11-154D6.2, RP11-43P5.1, PRRG3, TRIM41, CPEB1, CTD-2062F14.2, RPS15AP38, AC008686.1, RP11-628J14.1, RPGRIP1,
AC016700.6, PCDHB1, CTC-487M23.8, RP11-334E6.2, NICOL1, KCNJ2, PLEKHA3, MAP1B, FAM184B, FBXL17, ZNF66, AFMID, CEP43, ZNF320, RP11-820K3.2, ZIC4, RP11-507E23.1, UBTFL11, LHX2, LHX5, RP11-473P24.2, AC073657.1, SYT12, NOG, AHDC1,
RPS2P45, HNRNPA1P40, VRK3, PCNX2, RIC3, CNTLN, MACC1, ALG14, SDC3, SRGAP1, RP11-20O24.4, RP5-928E24.4, NOX4, RP11-296O14.1, RPL6P30, RSRC1, CHST5, AC069154.4, RPL13, SHOX, TNFSF13B, RPS20P4, LPIN3, RP11-290O12.1, RPL17P25,
SOBP, ZNF333, DNAJB5P1, RP11-617J18.1, CELF4, H3P36, ATAD3C, EEF1A1P31, SLITRK5, CNNM2, CELF5, COX7CP1, RPL9P28, RP11-302F12.1, RPL17P37, DNASE1, SNRPGP15, VDAC1P8, CTD-2218G20.1, BCDIN3D, GTPBP3, RP11-324H7.1, ZIC1, BTBD7P1, CCNB3P1,
DPP6, CD47, APC2, SIX3, GPM6A, NDUFV3, GDF11, RPL39P3, APOBEC3D, RPS6KA6, CEP41, COMMD4, USP27X, RPL35AP21, PTGIR, RNF150, GCM1, MEMO1, ZC3H8, RP4-535B20.2, SPINK9, EEF1A1P41, MYO10, PPFIA2

Gene list: EMX2 human tf ARCHS4 coexpression
